Organism: Mus musculus
Source: miEAA, miRTarBase mature

microRNAs (31):
mmu-miR-10a-5p mmu-miR-10b-5p mmu-miR-1187 mmu-miR-1192 mmu-miR-139-5p mmu-miR-212-5p mmu-miR-290a-5p mmu-miR-292a-5p mmu-miR-298-5p mmu-miR-3064-5p mmu-miR-3082-5p mmu-miR-3085-3p mmu-miR-338-3p mmu-miR-339-5p mmu-miR-381-3p mmu-miR-466a-5p mmu-miR-466d-5p mmu-miR-466e-5p mmu-miR-466i-5p mmu-miR-466k mmu-miR-466l-5p mmu-miR-466p-5p mmu-miR-495-3p mmu-miR-5113 mmu-miR-5135
mmu-miR-539-3p mmu-miR-669f-3p mmu-miR-691 mmu-miR-706 mmu-miR-709 mmu-miR-759

microRNA set: Cdk7
